# spontaneous neurotransmitter secretion (GO:0061669)

Organism: Mus musculus
Source: miEAA, GO Annotations indirect mature

microRNAs (19):
- mmu-miR-466l-5p
- mmu-miR-541-5p
- mmu-miR-466i-5p
- mmu-miR-466k
- mmu-miR-34b-5p
- mmu-miR-17-5p
- mmu-miR-3473c
- mmu-miR-19b-3p
- mmu-miR-758-3p
- mmu-miR-34a-5p
- mmu-miR-329-3p
- mmu-miR-324-3p
- mmu-miR-466d-5p
- mmu-miR-466i-3p
- mmu-miR-24-3p
- mmu-miR-362-3p
- mmu-miR-301b-3p
- mmu-miR-466n-5p
- mmu-miR-7b-5p
